nuclear polyadenylation-dependent ncRNA catabolic process (GO:0071046)
Caenorhabditis elegans, WormEnrichr library Coexpression Predicted GO Biological Process 2018

Set type: genes predicted for the term from their co-expression with genes already linked to it

Genes (30):
F40F8.11, nse-4, slx-1, apc-10, ifet-1, plk-1, orc-5, tbp-1, ccnk-1, psmd-9, mex-6, rad-51, metl-1, mdt-20, prp-18, dscc-1, usp-46, gfl-1, psf-1, ari-1.4, F44B9.8, fem-3, pgs-1, psf-2, sut-6,
eri-1, sun-1, ZC434.4, ssup-72, fsn-1
